Organism: Rattus norvegicus
Source: Gene Ontology annotations
Aspect: biological process
Evidence codes: IEA electronic annotation; ISO sequence orthology

Genes annotated directly (5):
- Ccdc39 (coiled-coil domain 39 molecular ruler complex subunit): involved in, IEA; ISO
- Ccdc40 (coiled-coil domain 40 molecular ruler complex subunit): involved in, IEA; ISO
- Dnaaf1 (dynein, axonemal, assembly factor 1): involved in, ISO
- Nphp3 (nephrocystin 3): involved in, IEA; ISO
- Zic3 (Zic family zinc finger 3): involved in, ISO

GO term: determination of pancreatic left/right asymmetry
Determination of the asymmetric location of the pancreas with respect to the left and right halves of the organism.
Identifier: GO:0035469
Parent terms: is a determination of left/right symmetry; part of pancreas development
